Organism: Homo sapiens
Source: ChIP-Atlas target genes
Method: ChIP-seq peaks within 1 kb of the transcription start site, averaged over public experiments; at most 1,000 genes are listed

Genes ranked by mean peak score (1000):
MTRNR2L8, MTRNR2L2, SELENOT, ASNS, PPIC, TMEM70, PGK1, PSMD3, INO80D, TTYH2, FBXW4, SETD2, JRKL, CCDC82, KDM3B, PTGES2, NIPBL, PCBP2, SNX24, NOTUM, RGPD2, RGPD1, OPLAH, KLHL27, ZNF623,
WDR74, NDFIP1, PRCC, ZC3H7B, RANGAP1, POLDIP3, FLOT1, SLC52A2, FBXL6, PHF8, IFI44L, ZNHIT2, VPS28, INTS2, RABL6, TAF4, ITGB5, NR4A1, HECTD1, DPP7, JUNB, CPSF1, PRDM5, H2BC5, H1-4,
RNF135, TBC1D4, FASN, ZBTB42, LRRC26, DCAF5, H1-2, FBXO31, TONSL, UBE2J1, CELSR1, FBXW5, C8G, MED26, PEDS1-UBE2V1, PEDS1, CNOT4, NACC2, SCYL1, MARK2, BIK, ZBTB8A, PPP3CC, NELFB, GCH1,
CDKN2AIP, EEF1AKMT2, GFUS, SOAT1, NUDT4B, ANTKMT, TIAM2, NT5DC2, ATG2A, NSD3, ZFYVE9, RAD54L2, EEIG1, CCDC117, TOP2B, DGAT1, KCMF1, NOTCH1, TUBB4B, LPCAT4, NFIA, CCN1, ZMYND11, MARVELD1, G3BP1,
TLK2, DCAF10, NUDT4, WASHC1, UBE2L3, OXR1, NPDC1, GPD1L, SIRT4, YAP1, ANKRD13D, INPP5E, JUND, UPF1, ZBTB4, POLR2A, FSCN2, RHOT2, RBPMS, FHIP2A, NSMAF, LINC02908, ABCA2, COBLL1, TBC1D12,
TMEM80, DEAF1, SERINC2, UBAP2L, LGALS3, LTAP1, KIF21A, C12orf57, SLC48A1, TMEM229B, PLEKHH1, FOSL1, RAB22A, PSMG2, CEP76, ZNF639, CACTIN, SOX12, PTPRJ, MAN2A2, FAIM, PARP9, DTX3L, AKT1, PCBD2,
IDH2, PTK2, CD47, LSR, ACOT6, SURF4, TOR4A, RLIG1, MAN1B1, PDE8B, SAPCD2, LAP3, IDNK, SYNE2, TAF8, ERAP1, EIF4ENIF1, ANKRD18B, AMPD3, RAB11FIP3, NUP42, TSC22D2, ZNF517, KDM4A, EBF1,
PRPSAP2, RASA2, OIP5, NUSAP1, GPN1, CCDC121, KRT8, LRP6, NCOR1, TBX1, TXNIP, VTI1B, EGFL7, EPPK1, ENDOD1, MTCL2, H2BC21, H2AC20, MBLAC1, DCUN1D1, CCN2, ICAM1, H2AC21, DPH7, FANCL,
TMSB10, GJC1, DNAJC6, SSNA1, ANAPC2, EGR1, YBX3, SPHK1, SBF2, CDPF1, TMEM250, ITGAV, HECW2, RIMBP3C, RIMBP3B, NOG, AMACR, ABCB10, SCRT1, STK32C, CLCF1, GNAL, VWA8, CDKL1, SLC22A5,
RHOB, RETREG1, LMO1, LPP, CCNJ, NAE1, SLC38A10, FAXC, APP, ZNF786, ATP11B, TPPP, USP46, NFIL3, SLTM, SAMD11, VDAC2, UBTF, CYP4V2, PRDM10, MAP2K4, SLC33A2, HES4, MPPE1, EPS8L2,
CDKN1C, RCN2, CHST3, PITPNC1, GSDMD, USP24, DIP2B, GCHFR, PAK2, DAPK1, HES3, SFT2D3, ATF3, OTX1, H3C13, SLC47A1, PLEKHN1, ROR1, TUBGCP3, SCRIB, RNF216, FGFBP3, CLTC, AFDN, PLCB1,
DPY19L4, DIDO1, ANO10, ABHD5, TSPAN10, NPLOC4, GFER, ZNF319, USB1, PARVB, CACNB3, AURKAIP1, SYT7, SSH3, PTPN9, PNKD, DNMT3A, TAF5, TACC2, TRIM7, NBPF11, SPR, SIRT1, DNM1L, CDCA4,
CLASP2, PTP4A1, H3C15, H3C14, CBFB, PPP1R16A, MCUR1, FKBP9, TMEM117, RASAL2, KLHL17, PLEKHG1, FURIN, FAAP20, BLTP3B, LPCAT1, PAIP1, LETM1, CNKSR3, AGPAT2, ABTB2, NPTX1, KRT17, CRACR2B, ARAP2,
AGTPBP1, CAPN2, TK2, PHLDA2, MEGF9, TMEM131, PRKAA2, EIF1, ZFTRAF1, ANO6, SLC25A10, OSBPL1A, METTL26, KCTD1, GYG1, PAQR4, SOX18, RTF1, PALM2AKAP2, TRIM47, SLC25A39, GPAA1, FBXL16, PTGFRN, MAML1,
MMP28, IQSEC1, CIAO3, MRPL12, FZD3, FGF1, VRK2, KANSL1, DSP, SGK3, MAP4K5, ATL1, SEMA7A, KEAP1, CERK, PRDM2, NSD2, MSLN, MFSD6, ATAD2B, TPD52, TNFSF9, DECR2, DHRS7, CTPS2,
TCF12, SUPV3L1, COL4A2, COL4A1, RBM15B, MANSC4, LZTR1, KLHL42, TMED8, SAMD15, PLS3, METRN, H3C2, CDK17, CAPRIN1, CILK1, ARHGEF5, H2AC19, H2AC18, MTARC2, HOXC13, SLC4A11, RFNG, ISCU, GPS1,
DDHD2, TERF1, ERN1, MTMR10, LATS1, IER5L, H2BC18, PARD3B, SLC16A3, SHOX2, ATP1B3, HERC5, FAM43A, SLC35G2, NOXA1, PKP3, FZD6, VWA7, SH3GLB1, PLXNB2, ALDH5A1, MTFMT, RAB40C, MOB3A, IZUMO4,
NME6, MYO1B, PROZ, PAM, ITGB4, FOS, RGS10, PPM1L, SLC22A15, PKN2, GATA5, CCSER2, WTAP, SOD2, GLI4, ATXN7L2, RALGAPA1, LRP5, DOCK7, TOM1L2, SYNM, SKI, DRC3, HAGHL, FEM1B,
EEF1AKMT4-ECE2, EEF1AKMT4, CCDC78, ALG3, ZMYND15, SRXN1, PRTG, ERRFI1, CXCL16, PLEC, DIS3L, DGKE, C17orf67, ABCC3, MEX3D, ZNF335, RIMBP3, PDE3A, HR, CCDC6, ANKRD52, RABL2A, GSAP, FNBP1, TLCD5,
H2AC11, CACHD1, HRAS, H2BC12, H2AC12, MCIDAS, MAF1, ATXN7L3B, ADAMTSL4, MYCBP2, RHOG, STRN3, BHLHE40, AP4S1, PLSCR4, COXFA4, CDC42EP1, SQOR, SAV1, P3H4, MTFR1, HOXC10, ERO1A, PIGZ, OSMR,
DZIP1L, ZP3, TMEM184A, MAN2C1, INHBB, HPS6, SORBS3, GXYLT1, CHRM4, SLC23A1, NUP85, NCKAP1, ANKH, MANEA, TLCD4-RWDD3, TLCD4, SLC22A3, NUP188, DOLK, OGFRL1, SLC25A33, TALDO1, SEC14L4, INSR, PIK3CA,
SOCS3, INTS1, GTF2IRD2B, FNDC3B, USP47, PYGO1, MACROD1, FRMD6, CCDC85B, ANKAR, RBPMS2, PANK1, NSMCE4A, ITPR2, LCN10, ITGA3, CPVL, CHN2, SPATS2, NRARP, IER3, ADAM22, TSPAN3, PCGF6, INPP1,
ARHGEF17, TWSG1, TFRC, NPEPPS, SNX33, RNF207, NINL, GLTPD2, RTL10, P3H2, H3C7, GNB1L, FCSK, CLCN7, CEP120, IRF1, GTF3C6, ARIH1, GOLPH3, RHOV, CXXC5, CAPN15, TACC1, MCRIP1, HOXC11,
QSER1, TMC5, LEMD2, ZNF696, PDE8A, TNFRSF21, RPP25, PKP4, LGR4, EDF1, BAZ2A, PYROXD2, HSPA6, TTI2, PIEZO1, PELI1, TIMCC, CREG2, CLIC3, SLC2A13, CEP170B, ASH1L, ALDOC, FRMD3, CDKN2C,
LONRF3, TMEM62, TAF12, SENP6, H2BC17, H2AC17, UCKL1, TTC38, PRPSAP1, NDUFS7, HOMER1, MAPK12, ZNF398, SMG5, GCGR, CSRNP2, MID2, B4GALT1, ABHD15, JMJD1C, FKBP5, C5orf24, SH3BP2, SLC7A2, RCCD1,
DDX1, TEFM, PDGFA, NREP, MTMR12, ZBTB22, MBD3, SERPINE2, DAPK2, UBE2D2, PDIA5, DLL4, COA8, BFSP1, BAG5, MRPS34, GPR161, EME2, LHFPL2, PWWP2B, HPSE, ABR, ALG1, NRF1, H2BC15,
H2AC15, CRISPLD2, ARHGEF11, ST6GALNAC2, SLC26A11, SGSH, HUWE1, ARHGEF35, FAM20B, BCAP29, ENTREP1, RUVBL1, IL1RAP, H2BC11, EEFSEC, CCNL1, ATP8B3, STAC, SENP5, NEK7, HDGFL3, PHLDA3, HSPA9, CLBA1, ACSL1,
LRCH3, HINT1, HERPUD2, PPM1B, HSPB1, CHAC1, CENPV, SWAP70, SLC39A8, NAPRT, LPGAT1, FGD1, ATP2B4, PCIF1, ARRDC1, WWC2, PRDM4, PDHX, H2BC8, H2AC8, FOSB, APIP, MROH1, LRP5L, ICE1,
NUP107, GOLM1, EGLN1, RICTOR, POP7, TADA1, MRPS35, MAP3K15, DTNB, NFATC2, PM20D2, PGAM1, LDHA, IGFBP4, RAP2B, WBP4, KRAS, ITPR3, HPDL, GOLGA5, ELF1, BMPR1A, SMYD4, SLC2A8, RPA1,
EXOSC4, CPNE7, ATL2, RESF1, NT5DC3, LTBR, SREBF1, RAVER2, POR, LRP3, HEBP1, TATDN1, NDUFB9, MDM2, EMD, DLG5, NEK9, FAM53C, CDC25C, SAXO1, RRAGA, H3C8, DBR1, SLC9B2, RP9,
RNF141, AJUBA, TMEM63A, TMEM41A, TEAD4, ATP6V0C, SIRT3, PSMD13, FOSL2, CRKL, C19orf12, SLC12A2, PAQR7, ZBTB33, PTDSS2, IDUA, ADPRS, STIM2, NUDT19, NDUFB1, CPSF2, B4GALT6, ST7, DRAP1, C11orf68,
AGAP3, PITPNA, MINPP1, GCFC2, MTHFS, LRBA, EVPL, SRSF7, NIPAL2, FBXO10, WIPF1, SYT12, STK3, PAQR5, PAG1, P2RX5, TATDN2, MGAT4A, H2AX, WDR90, SUMO3, PDCD7, LRRC58, URGCP, UBE2D4,
NDST2, MEIS1, ZNF143, ZFP36L2, IRS2, FJX1, ATL3, SDHA, H4C15, H4C14, GAREM1, CCDC127, ACTRT3, ZNF518A, PLPP3, PFN1, OSBPL3, OR2A12, FKBP10, DDIT4, TM2D1, SNTB1, PDLIM1, LSM6, HECTD2,
ATP2A2, VCL, TMEM14B, NR2F2, EFR3B, RIOX1, RAD51AP1, PIPOX, GTF2A1, FERRY3, TASOR, SPATC1L, SLC5A5, MRPS7, HADHB, HADHA, GGA3, FBN1, DNPEP, CARD10, A4GALT, SMARCE1, RNF220, PXK, PPEF1,
GPR35, UBE2G1, NFU1, EML5, EMC3, REX1BD, RAI14, FOXJ2, EFR3A, COX5A, CAV2, YAF2, VSIG10, TMEM223, PDCD2, MAPK6, ANKRD18A, CCNQ, USP3, PPP1R9B, NRBP2, NBEAL2, FOCAD, BRPF1, WDFY1,
TMEM238, NHLRC2, HSF1, H3C10, FNBP1L, DCLRE1A, BOP1, ABCA3, ULK2, SMNDC1, PRPS2, NFE2L2, GSTA4, DENND1B, ATE1, ASAP1, BMAL2, ACSF3, HMCES, CPLANE1, ACTR5, UBAC1, LRP11, HIPK3, GPR176,
CUL1, CEBPB, AMZ1, ACAP2, STK17A, RBM17, PKN3, IRF2BP2, H2BC4, H2AC6, FBXO11, UBE2S, STEAP3, FOXJ3, CEP85L, SFMBT1, RAP1B, IDE, HNRNPA2B1, DUSP1, CNIH1, CBX3, ATP5MF-PTCD1, ATP5MF, ARFGEF2,
ZNF704, ZC3HC1, TCP11L1, SLC25A21, RAB32, NIPA1, NFKBIZ, GALNT7, FOXH1, ABL1, ZKSCAN2, TMEM203, REPIN1, PGGHG, OSBPL6, NDOR1, ITSN2, CCZ1B, AP5B1, ZNF852, TUBA1C, FAM171A2, CLCC1, TOR3A, TJP2,
SPECC1, SLC35E2B, PRDM6, PLXNB1, MRPL53, LSM14A, ITM2B, FAM3C, DHRS13, COL5A1, C8orf76, C1GALT1, BLCAP, AKAP12, ZNF326, TIMM22, SUPT16H, STIM1, SMIM10, POLG, MOV10, MARCHF7, DMD, TOP6BL, ZFYVE16,
TMEM242, RNASET2, PCGF3, LRRFIP1, IL15RA, FOXO6, DCPS, CPE, COL19A1, ANKRD39, ZBTB45, TSPAN14, TGFBR3, SOX13, PSKH1, HES2, CFD, CBFA2T2, BRD1, ATP5MC3, TP53I13, TEF, SLC44A1, SLC25A22, SHROOM1

Factor: PPP2R1A (protein phosphatase 2 scaffold subunit Aalpha)
